# intramolecular lyase activity

Organism: Candida albicans SC5314
Source: Gene Ontology annotations
Aspect: molecular function
Evidence codes: IEA electronic annotation

The catalysis of certain rearrangements of a molecule to break or form a ring.

Genes annotated directly (1):
- CAALFM_C307940WA (uncharacterized protein): enables, IEA

Further genes annotated to more specific terms (1):
INO1

Identifier: GO:0016872
Parent terms: is a isomerase activity
Child terms with annotated genes: inositol-3-phosphate synthase activity (1)
